Organism: Homo sapiens
Source: DGIdb

Targets (5):
- ACE (angiotensin I converting enzyme): inhibitor; ChEMBL, GuideToPharmacology, TEND, TTD, TdgClinicalTrial
- ADRB2 (adrenoceptor beta 2): PharmGKB
- CCN2 (cellular communication network factor 2): NCI
- MMP2 (matrix metallopeptidase 2): NCI
- TGFB1 (transforming growth factor beta 1): NCI

Compound: RAMIPRIL
